Ceramide (d18:1/24:0)
Homo sapiens, Harmonizome dataset HMDB Metabolites of Enzymes

Link: http://www.hmdb.ca/metabolites/HMDB04956
Set type: metabolite
Association: protein-metabolite associations by manual literature curation
Measurement: association by literature curation

Genes (68):
ABCA7 ACER1 ACER2 ASAH1 ASAH2 ASAH2B B3GALT5 B3GNT5 CD1A CD1B CD1C CD1D CD1E CERK CERS1 CERS5 CERT1 CPTP ENPP7 GALC GBA1 GBA2 GBGT1 GLTP GLTPD2
GM2A GPAA1 KLRB1 LBP LCT NPC2 NSMAF PIGA PIGB PIGC PIGF PIGG PIGH PIGK PIGL PIGM PIGN PIGO PIGP PIGQ PIGS PIGT PIGU PIGV PIGW
PIGX PIGY PIGZ PLEKHA8 PLEKHA8P1 PLPP1 PLPP2 PLPP3 SGMS1 SGMS2 SGPL1 SMPD1 SMPD2 SMPD3 SMPD4 SPHK1 UGCG UGT8
